Organism: Mus musculus
Source: Enrichr library MGI Mammalian Phenotype 2017
Set type: genes associated with a phenotype

Genes (81):
Arhgap35, Ybx1, Cecr2, Kif3a, Ptpn12, Trpm6, Strap, Spint2, Lamc1, Brd2, Nr6a1, Lmo4, Stk11, Grhl3, Itpr1, Laptm4b, Fadd, Cgn, Fuz, Sufu, Adar, Efna5, Mdm4, Vangl2, Pcsk5,
Crybg1, Csnk2a1, Uhrf1, Znrf3, Men1, Ift140, Srd5a3, Nat1, Scube1, Tmem132a, Alkbh1, Nobox, Mthfd1, Ptch1, Scrib, Jarid2, Nog, Pnpla6, Plagl1, Sec24b, Exoc8, Grhl2, Trim28, Eprs1, Pik3c2a,
Vcl, Pax2, Tbx4, Lrp6, Cox4i1, Casp9, Xrcc2, Tfap2a, Egr1, Ccnf, Bbox1, Pibf1, Gli2, Celsr1, Itpk1, Fgfr1, Tmem100, Coq6, THUMPD3-AS1, Asf1a, Epcam, Get1, Slc25a3, Slc40a1, Chd1,
Flrt3, Sptan1, Kat2a, Krit1, Kdm6a, Fbxw7

Gene list: MP:0003720 abnormal neural tube closure
